# RBM39 (RNA binding motif protein 39) (part 4 of 6)

Organism: Homo sapiens
Source: GTRD 20.06
Method: at least one ChIP-seq meta-cluster of the factor in the promoter, -1000 to +100 bp from the transcription start site

Bound genes, continued:
HNRNPAB, HNRNPC, HNRNPD, HNRNPDL, HNRNPF, HNRNPH1, HNRNPH2, HNRNPH3, HNRNPK, HNRNPL, HNRNPLL, HNRNPR, HNRNPU, HNRNPUL1, HNRNPUL2, HNRNPUL2-BSCL2, HOMER1, HOMER2, HOMER3, HOOK1, HOOK2, HOOK3, HOTAIRM1, HOXA-AS3, HOXA1,
HOXA4, HOXA5, HOXA6, HOXA7, HOXA9, HOXB-AS1, HOXB-AS3, HOXB2, HOXB3, HOXB5, HOXB6, HOXB7, HOXB8, HOXB9, HOXC-AS1, HOXC10, HOXC13, HOXC5, HOXC6, HOXC9, HOXD1, HOXD10, HOXD12, HOXD3, HP1BP3,
HPCA, HPCAL1, HPCAL4, HPD, HPF1, HPN, HPRT1, HPS1, HPS4, HPS5, HRAS, HRC, HRCT1, HRH3, HROB, HS1BP3, HS1BP3-IT1, HS2ST1, HS3ST2, HS3ST3A1, HS3ST3B1, HS3ST4, HS3ST5, HS6ST1, HS6ST3,
hsa-mir-423, HSBP1L1, HSCB, HSD11B1L, HSD17B1, HSD17B10, HSD17B11, HSD17B12, HSD17B14, HSD17B4, HSD17B6, HSD17B7, HSD17B7P2, HSD17B8, HSD3B7, HSD52, HSDL1, HSDL2, HSF1, HSF2BP, HSF4, HSP90AA1, HSP90AB1, HSP90B1, HSPA12A,
HSPA12B, HSPA13, HSPA14, HSPA1A, HSPA1B, HSPA1L, HSPA2-AS1, HSPA4, HSPA4L, HSPA5, HSPA5-DT, HSPA6, HSPA8, HSPA9, HSPB1, HSPB6, HSPB9, HSPBAP1, HSPBP1, HSPD1, HSPE1, HSPE1-MOB4, HSPE1P22, HSPG2, HTATIP2,
HTD2, HTR3D, HTR5A, HTR5BP, HTR6, HTR7, HTR7P1, HTRA2, HTT, HTT-AS, HUS1, HYAL3, HYCC1, HYCC2, HYI, HYI-AS1, HYKK, HYOU1, HYPK, IAH1, IARS1, IBA57, IBA57-DT, IBTK, ICA1L,
ICAM1, ICAM2, ICAM3, ICAM4, ICAM4-AS1, ICAM5, ICE1, ICE2, ICMT, ICMT-DT, ID1, ID2, ID2-AS1, ID3, IDE, IDH1, IDH1-AS1, IDH2, IDH3B, IDH3G, IDI1, IDS, IER2, IER3, IER3IP1,
IER5, IER5L, IFFO1, IFFO2, IFI27, IFI27L1, IFI27L2, IFI30, IFI35, IFI6, IFITM2, IFITM3, IFITM5, IFITM9P, IFNAR1, IFNAR2, IFNGR1, IFNGR2, IFNLR1, IFRD1, IFRD2, IFT140, IFT172, IFT20, IFT25,
IFT38, IFT46, IFT54, IFT56, IFT70B, IFT74, IFT74-AS1, IFT80, IFT81, IGBP1, IGDCC3, IGF1R, IGF2, IGF2-AS, IGF2BP1, IGF2BP2, IGF2BP3, IGF2R, IGFALS, IGFBP3, IGFBP5, IGFBP6, IGFBP7, IGFBPL1, IGFL4,
IGFLR1, IGHMBP2, IGKV6D-41, IGLC1, IGLC4, IGLC5, IGLC7, IGLJ4, IGLV1-36, IGLV1-40, IGLV1-47, IGLV1-51, IGLV11-55, IGLV2-18, IGLV2-23, IGLV2-28, IGLV2-33, IGLV3-10, IGLV3-12, IGLV3-21, IGLV3-22, IGLV3-25, IGLV3-32, IGLV3-7, IGLV4-3,
IGLV4-60, IGLV4-69, IGLV6-57, IGLV8-61, IGLV9-49, IGLVI-63, IGLVV-66, IGSF23, IGSF3, IGSF8, IGSF9, IHH, IK, IKBIP, IKBKB, IKBKB-DT, IKBKE, IKBKG, IKZF2, IKZF3, IKZF4, IKZF5, IL10RA, IL10RB, IL11RA,
IL12A, IL12B, IL12RB1, IL13RA1, IL15RA, IL17D, IL17RA, IL17RE, IL18R1, IL19, IL1R1, IL1R2, IL1RAP, IL23A, IL32, IL34, IL40, IL4I1, IL5, IL5RA, IL6, IL6R, IL6ST, IL6ST-DT, IL7,
ILF2, ILF3, ILF3-DT, ILK, ILKAP, ILRUN, ILRUN-AS1, IMMP1L, IMMP2L, IMMT, IMP3, IMP4, IMPA1, IMPA2, IMPACT, IMPDH1, IMPDH2, IMPG1, INAFM1, INAFM2, INAVA, INCENP, INE1, INF2, ING1,
ING2, ING2-DT, ING3, ING5, INHA, INHBA, INHBE, INIP, INKA1, INKA2, INKA2-AS1, INO80, INO80B, INO80B-WBP1, INO80C, INO80D, INO80E, INPP1, INPP4A, INPP5B, INPP5D, INPP5F, INPP5K, INPPL1, INSIG2,
INSM2, INSR, INSRR, INSYN1, INTS1, INTS10, INTS11, INTS12, INTS13, INTS14, INTS15, INTS2, INTS3, INTS4, INTS5, INTS6, INTS6-AS1, INTS6L, INTS6L-AS1, INTS7, INTS8, INTS9, INTU, INVS, IP6K1,
IP6K2, IPMK, IPO11, IPO13, IPO4, IPO5, IPO7, IPO8, IPO9-AS1, IPPK, IQANK1, IQCB1, IQCC, IQCE, IQCH, IQCH-AS1, IQCK, IQCN, IQGAP1, IQGAP2, IQGAP3, IQSEC1, IQSEC3, IQUB, IRAG1-AS1,
IRAK1, IRAK1BP1, IRF2, IRF2-DT, IRF2BP1, IRF2BP2, IRF3, IRF5, IRF6, IRF7, IRF8, IRF9, IRGC, IRGQ, IRS1, IRS2, IRS4, IRX3, ISCA1, ISCA2, ISG15, ISG20, ISG20L2, ISL2, ISLR2,
ISM1, ISM2, ISOC1, ISOC2, IST1, ISY1, ISY1-RAB43, ISYNA1, ITCH, ITFG1, ITFG2, ITFG2-AS1, ITGA10, ITGA2B, ITGA3, ITGA5, ITGAE, ITGAL, ITGAV, ITGB1, ITGB1-DT, ITGB1BP1, ITGB1BP2, ITGB2, ITGB3,
ITGB3BP, ITGB4, ITGB5, ITGB7, ITGB8, ITGB8-AS1, ITIH1, ITIH4, ITK, ITPA, ITPK1, ITPKA, ITPKB, ITPKC, ITPR1, ITPR1-DT, ITPR2, ITPR3, ITPRID2, ITPRIP, ITPRIPL2, ITSN1, ITSN2, IVD, IVNS1ABP,
IWS1, IZUMO1, IZUMO2, IZUMO4, JADE1, JADE2, JADE3, JAG1, JAG2, JAGN1, JAK1, JAK2, JAK3, JAKMIP1-DT, JAM3, JARID2, JARID2-AS1, JDP2, JKAMP, JMJD1C, JMJD4, JMJD6, JMJD7, JMJD7-PLA2G4B, JMJD8,
JMY, JOSD1, JPH3, JPH4, JPT1, JPT2, JPX, JRK, JRKL, JSRP1, JTB, JTB-DT, JUN, JUNB, JUND, JUP, KANK1, KANK2, KANK3, KANSL1, KANSL1-AS1, KANSL1L, KANSL2, KANSL3, KARS1,
KAT2A, KAT2B, KAT5, KAT6A, KAT6B, KAT7, KAT8, KATNA1, KATNB1, KATNBL1, KATNIP, KAZALD1, KAZALD1-DT, KAZN, KBTBD11-OT1, KBTBD2, KBTBD3, KBTBD4, KBTBD6-DT, KBTBD8, KCMF1, KCNA2, KCNA7, KCNAB2, KCNB1,
KCNC1, KCNC3, KCND3, KCNE3, KCNH1, KCNH2, KCNH3, KCNH4, KCNH5, KCNH6, KCNIP2, KCNIP2-AS1, KCNIP3, KCNJ10, KCNJ11, KCNJ2, KCNJ2-AS1, KCNJ4, KCNJ5, KCNJ6, KCNK1, KCNK12, KCNK4-CATSPERZ, KCNK5, KCNK7,
KCNMB4, KCNN2, KCNN3, KCNQ2, KCNS1, KCNV1, KCP, KCTD1, KCTD10, KCTD13, KCTD14, KCTD15, KCTD16, KCTD17, KCTD19, KCTD2, KCTD20, KCTD21, KCTD21-AS1, KCTD3, KCTD5, KCTD6, KCTD7, KCTD9, KDELR1,
KDELR2, KDELR3, KDM1A, KDM1B, KDM2A, KDM2B, KDM3A, KDM3B, KDM4A, KDM4B, KDM4C, KDM4D, KDM5A, KDM5B, KDM5C, KDM5D, KDM6B, KDM7A, KDM7A-DT, KDM8, KDSR, KEAP1, KEL, KF456478.1, KGD4,
KHDC4, KHDRBS1, KHDRBS3, KHK, KHNYN, KHSRP, KIAA0040, KIAA0232, KIAA0319L, KIAA0513, KIAA0586, KIAA0753, KIAA0825, KIAA1143, KIAA1191, KIAA1217, KIAA1328, KIAA1549, KIAA1586, KIAA1614, KIAA1671, KIAA1671-AS1, KIAA1755, KIAA1958, KIAA2013,
KICS2, KIF11, KIF13A, KIF13B, KIF14, KIF15, KIF16B, KIF17, KIF18A, KIF18B, KIF1B, KIF1C, KIF20A, KIF20B, KIF21A, KIF22, KIF23-AS1, KIF25, KIF26B, KIF2A, KIF2C, KIF3A, KIF3B, KIF3C, KIF4A,
KIF5A, KIF6, KIF7, KIF9, KIFAP3, KIFBP, KIFC1, KIFC2, KIFC3, KIN, KIRREL2, KIRREL3, KISS1R, KLC1, KLC2, KLC3, KLC4, KLF1, KLF10, KLF11, KLF13, KLF15, KLF16, KLF2-DT, KLF3,
KLF5, KLF6, KLF7, KLHDC10, KLHDC2, KLHDC3, KLHDC4, KLHDC8B, KLHDC9, KLHL11, KLHL12, KLHL14, KLHL17, KLHL18, KLHL2, KLHL20, KLHL21, KLHL22, KLHL24, KLHL26, KLHL27, KLHL31, KLHL32, KLHL36, KLHL5,
KLHL8, KLHL9, KLK1, KLK10, KLK2, KLK8, KLLN, KLRG1, KLRG2, KMO, KMT2A, KMT2B, KMT2C, KMT2D, KMT2E, KMT5A, KMT5B, KMT5C, KNDC1, KNL1, KNOP1, KNSTRN, KNTC1, KPNA1, KPNA2,
KPNA4, KPNA5, KPNA6, KPNA7, KPNB1, KPNB1-DT, KPTN, KRABD2, KRABD3, KRABD5, KRAS, KRCC1, KREMEN1, KREMEN2, KRI1, KRIT1, KRR1, KRT10, KRT10-AS1, KRT13, KRT15, KRT17, KRT18, KRT18P5, KRT18P52,
KRT18P55, KRT18P57, KRT20, KRT23, KRT5, KRT7, KRT7-AS, KRT8, KRT8P12, KRTAP1-3, KRTAP5-14P, KRTAP5-5, KRTAP5-AS1, KRTCAP2, KRTCAP3, KRTDAP, KSR1, KSR2, KTI12, KXD1, KYAT1, L2HGDH, L3HYPDH, L3MBTL1, L3MBTL2,
L3MBTL3, L3MBTL4, LACTB, LACTB2, LACTBL1, LAD1, LAGE3, LAIR1, LAMA3, LAMA5, LAMB1, LAMB2, LAMC1, LAMC3, LAMP1, LAMP2, LAMP3, LAMTOR1, LAMTOR2, LAMTOR3, LAMTOR4, LAMTOR5, LAMTOR5-AS1, LANCL1, LANCL2,
LAPTM4A, LAPTM4B, LARGE1, LARGE1-AS1, LARGE2, LARP1, LARP1B, LARP4, LARP4B, LARP6, LARP7, LARS1, LARS2, LAS1L, LASP1, LAT2, LATS1, LATS2, LAYN, LBH, LBHD1, LBHD2, LBR, LBX1, LBX2,
LBX2-AS1, LCA5, LCA5L, LCAT, LCDR, LCE3A, LCK, LCMT1, LCMT1-AS1, LCMT2, LCN10, LCN15, LCN2, LCN8, LCOR, LCORL, LCP1, LCTL, LDAF1, LDAH, LDB1, LDHA, LDHB, LDHD, LDLR,
LDLRAD3, LDLRAD4, LDLRAD4-AS3, LDLRAP1, LEAP2, LEF1, LEF1-AS1, LEFTY1, LEFTY2, LEKR1, LEMD1, LEMD2, LEMD3, LENG1, LENG8, LENG8-AS1, LENG9, LEO1, LEPR, LEPROT, LEPROTL1, LETM1, LETM2, LETMD1, LFNG,
LGALS1, LGALS2, LGALS3, LGALS3BP, LGALS4, LGALS7B, LGALS8, LGALS8-AS1, LGALSL, LGI4, LGMN, LGR4-AS1, LGR6, LHFPL2, LHFPL5, LHX1, LHX1-DT, LHX3, LHX4, LHX6, LHX9, LIAS, LIF, LIF-AS1, LIFR,
LIFR-AS1, LIG1, LIG3, LIG4, LILRB4, LIM2, LIMA1, LIMCH1, LIMD1, LIMD2, LIME1, LIMK1, LIMK2, LIMS1, LIMS2, LIN28B, LIN28B-AS1, LIN37, LIN54, LIN7A, LIN7B, LIN7C, LIN9, LINC-PINT, LINC00028,
LINC00165, LINC00240, LINC00242, LINC00261, LINC00327, LINC00339, LINC00355, LINC00424, LINC00466, LINC00467, LINC00471, LINC00494, LINC00506, LINC00528, LINC00543, LINC00574, LINC00605, LINC00612, LINC00620, LINC00629, LINC00639, LINC00642, LINC00652, LINC00654, LINC00659,
LINC00662, LINC00665, LINC00667, LINC00668, LINC00680, LINC00682, LINC00847, LINC00853, LINC00857, LINC00858, LINC00863, LINC00869, LINC00877, LINC00879, LINC00881, LINC00886, LINC00896, LINC00908, LINC00910, LINC00921, LINC00933, LINC00937, LINC00941, LINC00957, LINC00958,
LINC01003, LINC01011, LINC01012, LINC01022, LINC01029, LINC01056, LINC01089, LINC01097, LINC01115, LINC01116, LINC01124, LINC01126, LINC01128, LINC01132, LINC01140, LINC01144, LINC01152, LINC01162, LINC01164, LINC01168, LINC01169, LINC01191, LINC01210, LINC01229, LINC01249,
LINC01267, LINC01270, LINC01271, LINC01273, LINC01275, LINC01276, LINC01285, LINC01287, LINC01293, LINC01336, LINC01347, LINC01353, LINC01359, LINC01381, LINC01391, LINC01398, LINC01399, LINC01409, LINC01410, LINC01426, LINC01431, LINC01446, LINC01448, LINC01460, LINC01482,
LINC01497, LINC01503, LINC01511, LINC01524, LINC01547, LINC01551, LINC01558, LINC01562, LINC01569, LINC01572, LINC01585, LINC01586, LINC01600, LINC01607, LINC01623, LINC01635, LINC01637, LINC01639, LINC01692, LINC01703, LINC01726, LINC01750, LINC01770, LINC01775, LINC01778,
LINC01779, LINC01780, LINC01816, LINC01833, LINC01844, LINC01849, LINC01852, LINC01864, LINC01876, LINC01890, LINC01960, LINC01962, LINC01963, LINC01970, LINC01990, LINC02008, LINC02013, LINC02014, LINC02026, LINC02028, LINC02029, LINC02054, LINC02125, LINC02139, LINC02166,
LINC02193, LINC02194, LINC02202, LINC02210, LINC02210-CRHR1, LINC02219, LINC02236, LINC02268, LINC02280, LINC02281, LINC02288, LINC02321, LINC02352, LINC02356, LINC02372, LINC02418, LINC02432, LINC02453, LINC02461, LINC02476, LINC02481, LINC02482, LINC02525, LINC02569, LINC02577,
LINC02590, LINC02593, LINC02608, LINC02609, LINC02613, LINC02614, LINC02709, LINC02716, LINC02721, LINC02733, LINC02734, LINC02739, LINC02749, LINC02762, LINC02777, LINC02798, LINC02800, LINC02863, LINC02864, LINC02870, LINC02872, LINC02882, LINC02901, LINC02944, LINC02971,
LINC02980, LINC02985, LINC02987, LINC03011, LINC03014, LINC03015, LINC03021, LINC03048, LINC03050, LINC03051, LINC03065, LINC03100, LINC03126, LINC03143, LINC03146, LINC03235, LINGO1, LINGO1-AS1, LINGO3, LINS1, LIPA, LIPT1, LIPT2, LITATS1, LIX1L,
LL0XNC01-250H12.3, LLGL1, LLGL2, LLPH, LLPH-DT, LMAN2, LMAN2L, LMBR1, LMBR1L, LMBRD1, LMBRD2, LMCD1, LMF1, LMF2, LMLN, LMNA, LMNB1, LMNB1-DT, LMNB2, LMO1, LMO2, LMO3, LMO4, LMO7, LMO7-AS1,
LMOD1, LMTK1, LMTK2, LMTK3, LNC-LBCS, LNCATV, LNCOC1, LNCTAM34A, LNP1, LNPEP, LNPK, LOC100128093, LOC100128770, LOC100130357, LOC100130612, LOC100131080, LOC100131496, LOC100288637, LOC100289230, LOC100419318, LOC100420066, LOC100421259, LOC100422399, LOC100422519, LOC100422526,
LOC100506235, LOC100506405, LOC100507053, LOC100507250, LOC100507562, LOC100652758, LOC100996437, LOC100996660, LOC101926907, LOC101927018, LOC101927143, LOC101927259, LOC101927344, LOC101927377, LOC101927557, LOC101927572, LOC101927609, LOC101927687, LOC101927702, LOC101927793, LOC101927993, LOC101928053, LOC101928450, LOC101928525, LOC101928881,
LOC101929270, LOC101929408, LOC101929566, LOC101929609, LOC101929657, LOC101930276, LOC102723324, LOC102723566, LOC102723701, LOC102724220, LOC105274304, LOC105369147, LOC105369167, LOC105369885, LOC105370061, LOC105370103, LOC105370455, LOC105370532, LOC105370645, LOC105370777, LOC105370792, LOC105370802, LOC105370921, LOC105371062, LOC105371083,
LOC105371240, LOC105371773, LOC105371789, LOC105371824, LOC105372165, LOC105372295, LOC105372430, LOC105372480, LOC105372725, LOC105372738, LOC105372988, LOC105374088, LOC105376060, LOC105376892, LOC105376944, LOC105377329, LOC105379327, LOC107984643, LOC107984851, LOC107984948, LOC107985532, LOC107986277, LOC110467521, LOC112267969, LOC122526780,
LOC124900193, LOC124900217, LOC124900224, LOC124900275, LOC124900305, LOC124900306, LOC124900311, LOC124900316, LOC124900323, LOC124900329, LOC124900339, LOC124900375, LOC124900430, LOC124900560, LOC124901355, LOC124901405, LOC124902108, LOC124902280, LOC124902453, LOC124902596, LOC124902629, LOC124902723, LOC124902769, LOC124902860, LOC124903031,
LOC124903100, LOC124903567, LOC124903629, LOC124903670, LOC124904048, LOC124904072, LOC124904154, LOC124904411, LOC124904522, LOC124904631, LOC124904642, LOC124904687, LOC124904695, LOC124904769, LOC124904795, LOC124904890, LOC124904917, LOC124904975, LOC124905119, LOC124905170, LOC124905173, LOC124905349, LOC124906002, LOC124906209, LOC124906712,
LOC124907725, LOC124907890, LOC127814295, LOC284788, LOC388282, LOC389602, LOC392787, LOC400026, LOC400622, LOC400627, LOC441239, LOC442497, LOC646828, LOC729732, LOC730098, LOC730668, LOH12CR2, LONP1, LONP2, LONRF1, LONRF3, LOX, LOXL1, LOXL1-AS1, LOXL3,
LOXL4, LPAR5, LPCAT1, LPCAT4, LPGAT1, LPGAT1-AS1, LPIN1, LPIN2, LPIN3, LPP, LPP-AS2, LPXN, LRATD1, LRATD2, LRBA, LRCH1, LRCH3, LRCH4, LRCOL1, LRFN3, LRFN4, LRFN5, LRGUK, LRIF1, LRIG1,
LRIG2-DT, LRIG3, LRIG3-DT, LRMDA, LRP1, LRP10, LRP12, LRP3, LRP4, LRP4-AS1, LRP5, LRP6, LRP8, LRPPRC, LRR1, LRRC1, LRRC14, LRRC2, LRRC23, LRRC24, LRRC27, LRRC28, LRRC3, LRRC3-DT, LRRC36,
LRRC37A17P, LRRC37A3, LRRC37A5P, LRRC37A6P, LRRC37B, LRRC40, LRRC41, LRRC42, LRRC45, LRRC46, LRRC47, LRRC4C, LRRC51, LRRC56, LRRC57, LRRC61, LRRC63, LRRC71, LRRC73, LRRC74B, LRRC75B, LRRC78P, LRRC8A, LRRC8B, LRRC8C,
LRRC8C-DT, LRRC8D, LRRC8E, LRRCC1, LRRD1, LRRFIP2, LRRIQ3, LRRK1, LRRK2, LRSAM1, LRTM2, LRWD1, LSG1, LSM1, LSM10, LSM14A, LSM14B, LSM2, LSM3, LSM4, LSM5, LSM6, LSM7, LSM8, LSP1,
LSR, LSS, LTA4H, LTAP1, LTB4R, LTB4R2, LTBP1, LTBP2, LTBP3, LTBP4, LTBR, LTC4S, LTK, LTN1, LTO1, LTV1, LUARIS, LUC7L, LUC7L2, LUC7L3, LUCAT1, LURAP1, LUZP1, LY6D, LY6G5C,
LY6S-AS1, LYAR, LYL1, LYN, LYNX1, LYPD3, LYPD4, LYPD5, LYPD6, LYPLA2, LYPLAL1, LYPLAL1-DT, LYRM1, LYRM2, LYRM4, LYRM9, LYSET, LYSMD1, LYSMD4, LYST, LZIC, LZTFL1, LZTR1, LZTS2, LZTS3,
M6PR, MACC1, MACF1, MACO1, MACROD1, MACROH2A2, MAD1L1, MAD2L1, MAD2L1BP, MAD2L2, MADCAM1, MADD, MAEA, MAEL, MAF, MAF1, MAFA, MAFA-AS1, MAFF, MAFG, MAFK, MAFTRR, MAG, MAGED1, MAGED2,
MAGEE1, MAGI1, MAGI2, MAGI2-AS3, MAGI3, MAGOH, MAGOH-DT, MAGOHB, MAGT1, MAHAC, MAIP1, MAK, MAK16, MAL2, MALAT1, MALRD1, MALT1, MAML1, MAML2, MAML3, MAMSTR, MAN1A1, MAN1A2, MAN1B1, MAN1B1-DT,
MAN1C1, MAN2A1, MAN2A2, MAN2B1, MAN2C1, MANBAL, MANEAL, MANF, MANSC1, MAOA, MAP1A, MAP1B, MAP1LC3B, MAP1LC3B2, MAP2K1, MAP2K2, MAP2K3, MAP2K4, MAP2K5-DT, MAP2K6, MAP2K7, MAP3K10, MAP3K11, MAP3K12, MAP3K14,
MAP3K15, MAP3K2, MAP3K2-DT, MAP3K20, MAP3K3, MAP3K4, MAP3K4-AS1, MAP3K5, MAP3K6, MAP3K7, MAP3K8, MAP3K9, MAP3K9-DT, MAP4, MAP4K1, MAP4K1-AS1, MAP4K2, MAP4K3, MAP4K4, MAP7-AS1, MAP7D1, MAPDA, MAPK1, MAPK11, MAPK12,
MAPK13, MAPK14, MAPK1IP1L, MAPK3, MAPK6, MAPK6-DT, MAPK8, MAPK8IP1, MAPK8IP2, MAPK8IP3, MAPK9, MAPK9-DT, MAPKAP1, MAPKAPK2, MAPKAPK3, MAPKAPK5, MAPKAPK5-AS1, MAPKBP1, MAPRE1, MAPRE2, MAPRE3, MAPT, MARCHF10, MARCHF10-DT, MARCHF2,
MARCHF3, MARCHF4, MARCHF5, MARCHF6, MARCHF6-DT, MARCHF7, MARCHF8, MARCHF9, MARF1, MARK1, MARK2, MARK2P19, MARK3, MARK4, MARS1, MARVELD2, MASCRNA, MASP2, MAST1, MAST2, MAST3, MAST4, MASTL, MAT2A, MAT2B,
MATCAP1, MATCAP2, MATK, MATN1, MATN1-AS1, MATN2, MATN3, MATR3, MAU2, MAX, MAZ, MB, MB21D2, MBD1, MBD2, MBD3L1, MBD4, MBD5, MBD6, MBIP, MBL1P, MBLAC1, MBLAC2, MBNL1, MBNL1-AS1,
MBNL3, MBOAT1, MBOAT2, MBOAT7, MBP, MBTD1, MBTPS1, MBTPS2, MC1R, MC5R, MCAM, MCAT, MCCC1, MCCC2, MCEE, MCF2L, MCF2L2, MCFD2, MCIDAS, MCL1, MCM10, MCM2, MCM3, MCM3AP, MCM3AP-AS1,
MCM4, MCM5, MCM7, MCM8, MCM8-AS1, MCM9, MCMBP, MCMDC2, MCOLN1, MCPH1-DT, MCRIP1, MCRIP2, MCRS1, MCTP1, MCTP2, MCTS1, MCTS2, MCU, MCUB, MCUR1-AS1, MDC1, MDFI, MDFIC, MDGA1, MDH1,
MDH1B, MDH2, MDM2, MDM4, MDN1, MDP1, ME1, MEA1, MEAF6, MEAK7, MECOM, MECP2, MECR, MED1, MED12, MED12L, MED13, MED13L, MED14, MED15, MED15P9, MED16, MED17, MED18, MED19,
MED20, MED21, MED22, MED23, MED24, MED25, MED26, MED27, MED28, MED28-DT, MED29, MED31, MED4, MED7, MED8, MED9, MEF2A, MEF2C-AS2, MEF2D, MEG3, MEGF6, MEGF8, MEIG1, MEIS1, MEIS2,
MELK, MELTF, MEMO1, MEMO1P4, MEN1, MEPCE, MERTK, MESD, MESP2, MEST, MET, METAP1, METAP1D, METAP2, Metazoa_SRP, METRN, METRNL, METTL1, METTL13, METTL14, METTL14-DT, METTL15, METTL16, METTL17, METTL18,
METTL21A, METTL22, METTL23, METTL25, METTL25B, METTL26, METTL2A, METTL2B, METTL3, METTL4, METTL5, METTL6, METTL8, METTL9, MEX3B, MEX3C, MEX3D, MFAP2, MFAP3, MFAP4, MFF, MFF-DT, MFGE8, MFN1, MFN2,
MFNG, MFSD1, MFSD11, MFSD12, MFSD2A, MFSD2B, MFSD8, MGA, MGAT1, MGAT2, MGAT4A, MGAT4B, MGAT5, MGC12916, MGME1, MGMT, MGRN1, MGST1, MGST3, MHENCR, MIA2, MIA2-AS1, MIA3, MIAT, MIB1,
MIB2, MICA, MICA-AS1, MICAL1, MICAL2, MICAL3, MICALL1, MICALL2, MICB, MICOS10, MICOS10-DT, MICU1, MICU2, MICU3, MID1IP1, MID2, MIDEAS, MIDEAS-AS1, MIDN, MIEF1, MIEN1, MIER1, MIER2, MIER3, MIF4GD,
MIF4GD-DT, MIGA1, MIGA2, MILIP, MIMS1, MINCR, MINDY1, MINDY2, MINDY2-DT, MINDY3, MINK1, MINPP1, MIOS, MIOX, MIP, MIPEPP3, MIPOL1, MIR1-1, MIR1-1HG, MIR100HG, MIR101-1, MIR1180, MIR1205, MIR1207, MIR1224,
MIR1226, MIR126, MIR1284, MIR1289-1, MIR1301, MIR1302-3, MIR130A, MIR130AHG, MIR1322, MIR133A1HG, MIR135A1, MIR138-1, MIR142HG, MIR145, MIR146B, MIR1470, MIR148A, MIR150, MIR152, MIR153-1, MIR1538, MIR17HG, MIR181A2HG, MIR191, MIR1915,
MIR1915HG, MIR193B, MIR193BHG, MIR194-2HG, MIR199B, MIR200A, MIR200B, MIR200CHG, MIR210, MIR210HG, MIR2113HG, MIR219A1, MIR219A2HG, MIR219B, MIR223HG, MIR22HG, MIR26B, MIR301B, MIR3074, MIR3124, MIR3128, MIR3142HG, MIR3143, MIR3150BHG, MIR3153,
MIR3154, MIR3155A, MIR3178, MIR3180-5, MIR3181, MIR3183, MIR3188, MIR3189, MIR3190, MIR3193, MIR3196, MIR31HG, MIR320A, MIR324, MIR33B, MIR34AHG, MIR3613, MIR3622B, MIR3651, MIR3659HG, MIR365A, MIR3661, MIR3663, MIR3671, MIR3675,
MIR3681HG, MIR369, MIR375, MIR378A, MIR378D2HG, MIR3912, MIR3913-1, MIR3928, MIR3936HG, MIR3944, MIR409, MIR410, MIR412, MIR4257, MIR4258, MIR4281, MIR429, MIR4317, MIR4322, MIR4326, MIR4330, MIR4422HG, MIR4435-2HG, MIR4441, MIR4449,
MIR4458HG, MIR4466, MIR4470, MIR4479, MIR4482, MIR4487, MIR4492, MIR4497, MIR4500HG, MIR4505, MIR4507, MIR4512, MIR4519, MIR451B, MIR4521, MIR4522, MIR4525, MIR4530, MIR4531, MIR4538, MIR4539, MIR4638, MIR4641, MIR4646, MIR4659A,
MIR4659B, MIR4665, MIR4668, MIR4672, MIR4673, MIR4674, MIR4690, MIR4706, MIR4710, MIR4716, MIR4727, MIR4730, MIR4733, MIR4733HG, MIR4734, MIR4736, MIR4740, MIR4746, MIR4754, MIR4757, MIR4767, MIR4783, MIR483, MIR4999, MIR499A,
MIR499B, MIR5087, MIR5088, MIR5089, MIR5091, MIR5093, MIR5100, MIR5188, MIR548AL, MIR548AQ, MIR548AW, MIR551A, MIR5588, MIR5695, MIR5700, MIR5707, MIR5708, MIR574, MIR584, MIR589, MIR604, MIR6068, MIR6089, MIR6090, MIR616,
MIR638, MIR647, MIR6515, MIR6715B, MIR6728, MIR6737, MIR6769A, MIR6776, MIR6777, MIR6779, MIR6781, MIR6790, MIR6792, MIR6802, MIR6803, MIR6804, MIR6807, MIR6813, MIR6815, MIR6832, MIR6833, MIR6835, MIR6846, MIR6853, MIR6892,
MIR7-3, MIR7-3HG, MIR7111, MIR7150, MIR7153, MIR7155, MIR759, MIR760, MIR762, MIR762HG, MIR7845, MIR7974, MIR7975, MIR8089, MIR9-1, MIR9-1HG, MIR9-3HG, MIR933, MIRLET7I, MIS12, MIS18A, MIS18BP1, MISFA, MISO1, MISP3,
MITD1, MITF, MIX23, MKKS, MKLN1, MKLN1-AS, MKNK1, MKNK2, MKRN1, MKRN2, MKRN3, MKS1, MLEC, MLF1, MLF1-DT, MLF2, MLH1, MLH3, MLLT1, MLLT10, MLLT3, MLLT6, MLPH, MLST8, MLX,
MLXIP, MLXIPL, MLYCD, MMAB, MMACHC, MMADHC, MME, MMEL1, MMGT1, MMP14, MMP15, MMP17, MMP19, MMP2, MMP23B, MMP24, MMS19, MMS22L, MMUT, MN1, MNAT1, MND1, MNMIP1, MNS1, MNT,
MNX1, MOB1A, MOB1B, MOB3A, MOB4, MOCS2, MOCS2-DT, MOCS3, MOGAT1, MOGS, MOK, MON1A, MON1B, MON2, MORC2, MORC3, MORC4, MORF4L1, MORF4L2, MORN1, MORN2, MORN4, MORN5, MOSMO, MOSPD1,
MOSPD2, MOV10, MOV10L1, MPC1, MPC2, MPDU1, MPDU1-AS1, MPG, MPHOSPH10, MPHOSPH10P1, MPHOSPH6, MPHOSPH8, MPHOSPH9, MPI, MPIG6B, MPLKIP, MPND, MPP2, MPP3, MPPE1, MPPE1P2, MPPED2, MPRIP, MPST, MPV17,
MPV17L, MPV17L2, MPZ, MPZL1, MPZL2, MPZL3, MR1, MRAP, MRAS, MRE11, MRFAP1, MRFAP1L1, MRFAP1L2, MRGPRF, MRGPRF-AS1, MRGPRG-AS1, MRI1, MRM1, MRM2, MRM3, MRNIP, MRNIP-DT, MRO, MROH1, MROH5,
MROH6, MROH8, MRPL1, MRPL10, MRPL11, MRPL12, MRPL13, MRPL14, MRPL15, MRPL16, MRPL17, MRPL18, MRPL19, MRPL2, MRPL20, MRPL21, MRPL22, MRPL24, MRPL27, MRPL28, MRPL3, MRPL30, MRPL32, MRPL33, MRPL34,
MRPL35, MRPL36, MRPL37, MRPL38, MRPL39, MRPL4, MRPL40, MRPL41, MRPL43, MRPL44, MRPL45, MRPL46, MRPL47, MRPL48, MRPL49, MRPL50, MRPL51, MRPL52, MRPL53, MRPL54, MRPL55, MRPL57P8, MRPL58, MRPL9, MRPS10,
MRPS11, MRPS12, MRPS14, MRPS16, MRPS17, MRPS18A, MRPS18B, MRPS18C, MRPS2, MRPS21, MRPS22, MRPS23, MRPS24, MRPS25, MRPS27, MRPS28, MRPS30, MRPS30-DT, MRPS31, MRPS31P5, MRPS33, MRPS34, MRPS35, MRPS5, MRPS6,
MRPS7, MRPS9, MRRF, MRS2, MRTFA, MRTFB, MRTO4, MS4A6E, MSANTD2, MSANTD2-AS1, MSANTD3, MSANTD4, MSH2, MSH3, MSH4, MSH5, MSH5-SAPCD1, MSH6, MSI2, MSL1, MSL2, MSL3, MSL3P1, MSLNL, MSMP,
MSRA, MSRB1, MSRB2, MSRB3, MST1, MST1L, MST1R, MSTO1, MSX1, MSX2, MT-CO1, MT-ND1, MT-ND4, MT-RNR1, MT-TF, MT-TL1, MT-TQ, MT-TW, MT1E, MT1X, MT2A, MT4, MTA1, MTA1-DT, MTA2,
MTA3, MTAP, MTARC2, MTBP, MTCH1, MTCH2, MTCL1, MTCO3P12, MTDH, MTDHP3, MTERF1, MTERF2, MTERF3, MTERF4, MTF1, MTF2, MTFMT, MTFR1, MTFR1L, MTFR2, MTG1, MTG2, MTHFD1, MTHFD1L, MTHFD2,
MTHFD2L, MTHFR, MTHFSD, MTIF2, MTIF3, MTLN, MTMR10, MTMR12, MTMR14, MTMR2, MTMR4, MTMR9, MTNAP1, MTND5P11, MTND6P4, MTO1, MTOR, MTPAP, MTPN, MTR, MTRES1, MTREX, MTRF1, MTRF1L, MTRFR,
MTRR, MTSS1, MTSS2, MTTP, MTURN, MTUS1, MTUS1-DT, MTUS2, MTX1, MTX2, MTX3, MUC1, MUC12, MUC3A, MUCL3, MUL1, MUS81, MUTYH, MVB12A, MVB12B, MVD, MVK, MVP, MX1, MXD1,
MXD3, MXD4, MXI1, MXRA7, MYADM, MYADML, MYB, MYBBP1A, MYBL2, MYBPHL, MYC, MYCBP, MYCBP2, MYCBP2-AS1, MYCBPAP, MYCL, MYCN, MYCNOS, MYD88, MYDGF, MYEF2, MYEOV, MYG1, MYH10, MYH14,
MYH7, MYH7B, MYH9, MYL11, MYL12-AS1, MYL12A, MYL12B, MYL3, MYL4, MYL5, MYL6, MYL6B, MYL6B-AS1, MYLIP, MYLK, MYLK3, MYNN, MYO10, MYO15A, MYO15B, MYO18A, MYO18B, MYO19, MYO1B, MYO1C,
MYO1D, MYO1E, MYO1H, MYO3A, MYO3B-AS1, MYO6, MYO7A, MYO7B, MYO9A, MYO9B, MYOF, MYOM3, MYOZ3, MYRF, MYRIP, MZB1, MZF1, MZT2A, MZT2B, N4BP1, N4BP2, N4BP2L1, N4BP2L2, NAA10, NAA15,
NAA16, NAA20, NAA25, NAA30, NAA35, NAA38, NAA40, NAA50, NAA50P2, NAA60, NAA80, NAALAD2, NAALADL1, NAALADL2, NAB1, NAB2, NABP1, NABP2, NACA, NACA4P, NACC1, NACC2, NADK, NADK2, NADSYN1,
NAE1, NAF1, NAGA, NAGK, NAGLU, NAGPA, NAGPA-AS1, NAIF1, NALF1, NALF2, NALT1, NAMPT, NAMPT-AS1, NANOS3, NANP, NANS, NAP1L1, NAP1L4, NAPA, NAPB, NAPEPLD, NAPG, NAPRT, NAPSB, NARF,
NARF-AS2, NARS1, NARS2, NASP, NAT1, NAT10, NAT14, NAT8, NATD1, NAV1, NAV2, NAV2-AS3, NAXD, NAXE, NBAS, NBDY, NBEA, NBEAL1, NBEAL2, NBN, NBPF1, NBPF11, NBPF12, NBPF15, NBPF19,
NBPF25P, NBPF26, NBPF3, NBR1, NBR2, NCAM1, NCAM1-AS2, NCAPD2, NCAPD3, NCAPG, NCAPG2, NCAPH, NCAPH2, NCBP1, NCBP2, NCBP2AS2, NCBP3, NCDN, NCEH1, NCK1-DT, NCK2, NCKAP1, NCKAP5-AS1, NCKAP5L, NCLN,
NCOA1, NCOA2, NCOA3, NCOA4, NCOA5, NCOA6, NCOA7, NCOR1, NCOR2, NCR3LG1, NCSTN, NDC1, NDC80, NDE1, NDEL1, NDFIP1, NDFIP2, NDFIP2-AS1, NDOR1, NDRG1, NDRG2, NDRG3, NDRG4, NDST1, NDST2,
NDUFA10, NDUFA11, NDUFA12, NDUFA13, NDUFA2, NDUFA3, NDUFA5, NDUFA6-DT, NDUFA7, NDUFA9, NDUFAB1, NDUFAF1, NDUFAF3, NDUFAF4, NDUFAF5, NDUFAF6, NDUFAF7, NDUFAF8, NDUFB1, NDUFB11, NDUFB2, NDUFB2-AS1, NDUFB3, NDUFB5, NDUFB6,
NDUFB7, NDUFB8, NDUFB9, NDUFC1, NDUFC2, NDUFC2-KCTD14, NDUFS1, NDUFS2, NDUFS3, NDUFS4, NDUFS5, NDUFS6, NDUFS7, NDUFS8, NDUFV2, NDUFV2-AS1, NDUFV3, NEAT1, NEBL, NECAB3, NECAP1, NECAP2, NECTIN1, NECTIN2, NECTIN3,
NEDD1, NEDD4L, NEDD8, NEDD8-MDP1, NEDD9, NEGR1, NEIL1, NEIL2, NEIL3, NEK1, NEK10, NEK11, NEK2, NEK2-DT, NEK4, NEK5, NEK6, NEK7, NEK8, NEK9, NELFA, NELFCD, NELFE, NEMF, NEMP1,
NEMP2, NEMP2-DT, NENF, NEO1, NEPRO-AS1, NES, NET1, NETO2, NEU1, NEU3, NEU4, NEURL2, NEURL3, NEURL4, NEUROG2, NEXN, NF2, NFASC, NFAT5, NFATC1, NFATC2, NFATC2IP, NFATC3, NFATC4, NFE2,
NFE2L2, NFE2L3, NFE4, NFIA, NFIB, NFIC, NFIL3, NFIX, NFKB1, NFKB2, NFKBIA, NFKBIB, NFKBID, NFKBIE, NFKBIL1, NFKBIZ, NFRKB, NFS1, NFU1, NFX1, NFXL1, NFYA, NFYB, NFYC, NGDN,
NGEF, NGFR, NGLY1, NGRN, NHEJ1, NHERF1, NHERF2, NHLRC2, NHLRC3, NHLRC4, NHP2, NHSL1, NHSL3, NIBAN1, NIBAN2, NIBAN3, NICN1, NICOL1, NID1, NIF3L1, NIFK, NIFK-AS1, NIFKP5, NIM1K, NIN,
NINJ1, NINL, NIP7, NIPA1, NIPA2, NIPAL3, NIPBL, NIPSNAP2, NIPSNAP3A, NIT1, NIT2, NKAIN1, NKAIN3, NKAIN4, NKAP, NKAPD1, NKAPP1, NKD1, NKD2, NKIRAS1, NKIRAS2, NKPD1, NKRF, NKTR, NKX2-1,
NKX2-5, NKX6-3, NLE1, NLGN1, NLGN2, NLGN4Y, NLK, NLRC5, NLRP1, NLRP14, NLRX1, NMD3, NME1, NME1-NME2, NME2, NME3, NME4, NMNAT1, NMNAT3, NMRAL1, NMRAL2P, NMT1, NMUR1, NNMT, NNT,
NOA1, NOAZFP, NOB1, NOC2L, NOC3L, NOC4L, NOCT, NOD1, NOD2, NOG, NOL10, NOL11, NOL12, NOL3, NOL4, NOL4L, NOL6, NOL7, NOL8, NOL9, NOLC1, NOM1, NONO, NOP10, NOP16,
NOP2, NOP35P1, NOP53, NOP56, NOP58, NOP9, NOPCHAP1, NORAD, NOS1AP, NOS3, NOSIP, NOTCH1, NOTCH2, NOTCH3, NOVA1, NOVA1-DT, NOX5, NOXA1, NOXO1, NPAS1, NPAS2, NPAS3, NPAT, NPB, NPC1
